Gene list: col1a1
Organism: Homo sapiens
Source: Harmonizome dataset GeneRIF Biological Term Annotations
Set type: biological term
Association: gene-biological term associations from literature-supported statements describing functions of genes
Measurement: association by literature curation
collagen, type I, alpha 1. This gene encodes the pro-alpha1 chains of type I collagen whose triple helix comprises two alpha1 chains and one alpha2 chain. Type I is a fibril-forming collagen found in most connective tissues and is abundant in bone, cornea, dermis and tendon. Mutations in this gene are associated with osteogenesis imperfecta types I-IV, Ehlers-Danlos syndrome type VIIA, Ehlers-Danlos syndrome Classical type, Caffey Disease and idiopathic osteoporosis. Reciprocal translocations between chromosomes 17 and 22, where this gene and the gene for platelet-derived growth factor beta are located, are associated with a particular type of skin tumor called dermatofibrosarcoma protuberans, resulting from unregulated expression of the growth factor. Two transcripts, resulting from the use of alternate polyadenylation signals, have been identified for this gene. [provided by R. Dalgleish, Feb 2008] (NCBI Entrez Gene Database, 1277)

Genes (40):
- BGLAP (bone gamma-carboxyglutamate protein)
- MDK (midkine)
- SMAD3 (SMAD family member 3)
- MMP9 (matrix metallopeptidase 9)
- MLH1 (mutL homolog 1)
- ACTA2 (actin alpha 2, smooth muscle)
- TGFB1 (transforming growth factor beta 1)
- PDGFB (platelet derived growth factor subunit B)
- CALCR (calcitonin receptor)
- AGTR1 (angiotensin II receptor type 1)
- COL3A1 (collagen type III alpha 1 chain)
- P3H1 (prolyl 3-hydroxylase 1)
- ESR1 (estrogen receptor 1)
- ITGA5 (integrin subunit alpha 5)
- OTSC1 (otosclerosis 1)
- SP1 (Sp1 transcription factor)
- ZBTB7B (zinc finger and BTB domain containing 7B)
- COL2A1 (collagen type II alpha 1 chain)
- TRAPPC2 (trafficking protein particle complex subunit 2)
- SMAD7 (SMAD family member 7)
- MIR17 (microRNA 17)
- ITGB1 (integrin subunit beta 1)
- SP3 (Sp3 transcription factor)
- TNFRSF11B (TNF receptor superfamily member 11b)
- COL1A2 (collagen type I alpha 2 chain)
- MMP1 (matrix metallopeptidase 1)
- TRPV4 (transient receptor potential cation channel subfamily V member 4)
- PCBP1 (poly(rC) binding protein 1)
- MEST (mesoderm specific transcript)
- COL1A1 (collagen type I alpha 1 chain)
- LRP5 (LDL receptor related protein 5)
- RELA (RELA proto-oncogene, NF-kB subunit)
- MMP3 (matrix metallopeptidase 3)
- CCN2 (cellular communication network factor 2)
- ARMCX2 (armadillo repeat containing X-linked 2)
- HNRNPK (heterogeneous nuclear ribonucleoprotein K)
- CIITA (class II major histocompatibility complex transactivator)
- VDR (vitamin D receptor)
- BDKRB2 (bradykinin receptor B2)
- SP7 (Sp7 transcription factor)
